# DAPIPRAZOLE

Organism: Homo sapiens
Source: Probes & Drugs

Targets (13):
- HTR1A (5-hydroxytryptamine receptor 1A): biochemical pActivity 6.2; cellular pActivity 5.81
- CHRM2 (cholinergic receptor muscarinic 2): biochemical pActivity 5.12
- DRD2 (dopamine receptor D2): antagonist
- ADRA2A (adrenoceptor alpha 2A): biochemical pActivity 5.42
- HTR2B (5-hydroxytryptamine receptor 2B): cellular pActivity 6.08
- ADRA1A (adrenoceptor alpha 1A): antagonist; biochemical pActivity 7.22; cellular pActivity 6.28; drug target
- HTR2C (5-hydroxytryptamine receptor 2C): cellular pActivity 6.35
- HTR2A (5-hydroxytryptamine receptor 2A): cellular pActivity 6.49
- SLC6A4 (solute carrier family 6 member 4): biochemical pActivity 4.72
- ADRA1B (adrenoceptor alpha 1B): antagonist; biochemical pActivity 7.39
- DRD3 (dopamine receptor D3): biochemical pActivity 4.78
- ADRA1D (adrenoceptor alpha 1D): antagonist; biochemical pActivity 8.4; cellular pActivity 8.24
- ADRA2B (adrenoceptor alpha 2B): cellular pActivity 6.11
